# amyloidosis

Organism: Homo sapiens
Source: Enrichr library OMIM Expanded
Set type: genes associated with a disease
Resource: http://www.omim.org/downloads

Genes (84):
- ADCY1 (adenylate cyclase 1)
- ADCY2 (adenylate cyclase 2)
- ADCY5 (adenylate cyclase 5)
- ADORA2A (adenosine A2a receptor)
- ADRB2 (adrenoceptor beta 2)
- AHR (aryl hydrocarbon receptor)
- AIP (AHR interacting HSP90 co-chaperone)
- AKAP13 (A-kinase anchoring protein 13)
- APC (APC regulator of Wnt signaling pathway)
- APOA1 (apolipoprotein A1)
- ARHGEF4 (Rho guanine nucleotide exchange factor 4)
- ARNT (aryl hydrocarbon receptor nuclear translocator)
- AXIN2 (axin 2)
- BUB1 (BUB1 mitotic checkpoint serine/threonine kinase)
- CAV1 (caveolin 1)
- CAV3 (caveolin 3)
- CCND1 (cyclin D1)
- CDK1 (cyclin dependent kinase 1)
- CDX2 (caudal type homeobox 2)
- CEBPA (CCAAT enhancer binding protein alpha)
- CGA (glycoprotein hormones, alpha polypeptide)
- CREB1 (cAMP responsive element binding protein 1)
- CREBBP (CREB binding lysine acetyltransferase)
- CRHR1 (corticotropin releasing hormone receptor 1)
- CSNK2A1 (casein kinase 2 alpha 1)
- CSNK2A2 (casein kinase 2 alpha 2)
- CTBP1 (C-terminal binding protein 1)
- CTNNB1 (catenin beta 1)
- CXCR2 (C-X-C motif chemokine receptor 2)
- DRD1 (dopamine receptor D1)
- DRD2 (dopamine receptor D2)
- EGFR (epidermal growth factor receptor)
- EP300 (EP300 lysine acetyltransferase)
- FGA (fibrinogen alpha chain)
- FOS (Fos proto-oncogene, AP-1 transcription factor subunit)
- FUS (FUS DNA/RNA binding protein)
- GIPC1 (GIPC PDZ domain containing family member 1)
- GNAI2 (G protein subunit alpha i2)
- GNAQ (G protein subunit alpha q)
- GNAS (GNAS complex locus)
- GSN (gelsolin)
- GTF2B (general transcription factor IIB)
- HDAC2 (histone deacetylase 2)
- HMGA2 (high mobility group AT-hook 2)
- HNF1A (HNF1 homeobox A)
- HNF1B (HNF1 homeobox B)
- HNF4A (hepatocyte nuclear factor 4 alpha)
- HSP90AA1 (heat shock protein 90 alpha family class A member 1)
- IGF1R (insulin like growth factor 1 receptor)
- IQGAP1 (IQ motif containing GTPase activating protein 1)
- JAK1 (Janus kinase 1)
- JAK2 (Janus kinase 2)
- KPNA2 (karyopherin subunit alpha 2)
- LHB (luteinizing hormone subunit beta)
- LHCGR (luteinizing hormone/choriogonadotropin receptor)
- LYZ (lysozyme)
- MEN1 (menin 1)
- NCOR2 (nuclear receptor corepressor 2)
- NFKB1 (nuclear factor kappa B subunit 1)
- NHERF1 (NHERF family PDZ scaffold protein 1)
- NR2F1 (nuclear receptor subfamily 2 group F member 1)
- OPRD1 (opioid receptor delta 1)
- OSMR (oncostatin M receptor)
- PIK3R1 (phosphoinositide-3-kinase regulatory subunit 1)
- PLAG1 (PLAG1 zinc finger)
- POU2F1 (POU class 2 homeobox 1)
- PPARA (peroxisome proliferator activated receptor alpha)
- PPP2CA (protein phosphatase 2 catalytic subunit alpha)
- PRKACA (protein kinase cAMP-activated catalytic subunit alpha)
- PTGIR (prostaglandin I2 receptor)
- PTK2 (protein tyrosine kinase 2)
- PTPN13 (protein tyrosine phosphatase non-receptor type 13)
- PTPRK (protein tyrosine phosphatase receptor type K)
- PTPRU (protein tyrosine phosphatase receptor type U)
- RELA (RELA proto-oncogene, NF-kB subunit)
- RGS18 (regulator of G protein signaling 18)
- SMAD1 (SMAD family member 1)
- STAT3 (signal transducer and activator of transcription 3)
- TFAP2A (transcription factor AP-2 alpha)
- THRA (thyroid hormone receptor alpha)
- TSHB (thyroid stimulating hormone subunit beta)
- TSHR (thyroid stimulating hormone receptor)
- TTR (transthyretin)
- VIPR1 (vasoactive intestinal peptide receptor 1)
